microRNA set: CDP-diacylglycerol biosynthetic process (GO:0016024)
Species: Homo sapiens
Database: miEAA, GO Annotations indirect mature

microRNAs (33):
- hsa-miR-1227-3p
- hsa-miR-1296-3p
- hsa-miR-150-5p
- hsa-miR-15a-5p
- hsa-miR-15b-5p
- hsa-miR-16-5p
- hsa-miR-195-5p
- hsa-miR-198
- hsa-miR-223-3p
- hsa-miR-2355-3p
- hsa-miR-3137
- hsa-miR-320a-3p
- hsa-miR-324-5p
- hsa-miR-335-5p
- hsa-miR-365a-3p
- hsa-miR-365b-3p
- hsa-miR-3662
- hsa-miR-3909
- hsa-miR-432-3p
- hsa-miR-4517
- hsa-miR-4795-5p
- hsa-miR-484
- hsa-miR-494-3p
- hsa-miR-520a-5p
- hsa-miR-525-5p
- hsa-miR-615-5p
- hsa-miR-627-3p
- hsa-miR-6742-5p
- hsa-miR-6749-3p
- hsa-miR-676-3p
- hsa-miR-6832-3p
- hsa-miR-6852-3p
- hsa-miR-7704
